Organism: Homo sapiens
Source: ChEA3 tissue library, endocrine glands
Content: genes co-expressed with the factor in samples of this tissue

Co-expressed genes (300):
ZBTB4 TNK1 NUCB1 CDIPT DNAJB2 RETREG2 ARF3 ODAD4 ACTR1B DENND1C SPRYD3 DDR1 SLC12A4 SLC25A23 RAB5B CBX7 FBXW4 TSPAN9 TMEM129 CSRP1 SACK1H PLEKHB1 CRB3 AC006449.1 AC006449.2
ST14 CCDC92 EIF4E3 ATP5PBP5 RP5-1187M17.10 AGPAT1 CPLANE2 FIZ1 CYB561 AF186192.5 GAA CDC50B PTPA FAAH2 DCTN1 ZNF664 ZNF575 PEX5 CAPG NR1H2 H1-0 ISY1-RAB43 RAB11FIP3 GPR27 DMTN
TEX261 EIF3C TTC9 RING1 CENPB PRKCSH SLC39A7 SIGIRR RAB25 NAP1L2 PACS1 NFIC CLDN4 PRSS16 RAB11B CDS1 TJP2 XXCOS-LUCA11.5 PTMS CLIC6 PRR36 ZBTB42 SPINT2 RIBC2 MAGEE1
CAPNS1 GLTPD2 AP1M2 FLOT1 SLC25A11 CLDN7 MLLT6 PPP1R11 SDF4 GNL1 UPF1 MYO1D SPINT1 PGRMC2 HMCES CAMSAP3 CTD-2331H12.5 ZNF204P LRP10 SHTN1 ZNF837 ATP13A1 LSR ITM2C PRRC2A
EEIG1 ANXA7 CA11 PHC1P1 ZNF768 WDTC1 ZMYND11 TCEAL3 TMEM141 ZER1 MAP7 NBR1 NAGA DYNLRB2 MLLT1 HSFX1 RUSF1 RNF187 NPM2 TEF ARHGAP44 ZNF784 FBP1 ATP9A GRIK5
GPR143 CD9 TEAD3 MAPK13 HTATSF1 SLC39A1 DMRT3 ARHGEF35 KRTCAP3 PRR14 BCL2L2 HCG4 GMIP PTPN23 ZC3H7B PDE4A ZNF865 ANXA9 PPM1H TUBBP5 RAB17 RXRB FLOT2 TIGD4 RTKN
CNNM3 TMEM125 PERP SMKR1 STAT6 GMPR2 FBXL16 HABP4 MLF2 SRPRA GPR108 PARP3 TAF6 ABCA3 MINK1 PKP3 NHLRC1 NME5 ILDR1 B4GALNT3 GIT1 METRNL CSNK1D LLGL2 PRPF6
TFE3 SH3GLB2 DAP TJP3 PCDHAC2 HIRIP3 SLC38A10 ANXA11 C1orf210 SEPTIN5 KBTBD4 ORMDL3 EIF2AK1 MEF2D EEF1A1 LINGO1 IGSF8 EXD2 LYNX1 BX842568.2 TCEAL2 PPP2R5B ABHD8 GGT7 ROR2
EXOC7 HSPA1L EFCAB14 TNFRSF18 GPR107 ENTREP2 VMO1 INPP5J AXIN1 EPCAM NFKBIL1 PFKL ARSA PDLIM1 PDAP1 MYH14 KCNK13 CDC50A PPP1R26 CYP39A1 SNPH ESPN NAA20 INPP1 C6orf89
COQ8B N4BP3 UPK3A GATA3 TATDN2 DHRS7 TLE5 PPARD SSH3 RAI1 CLSTN3 CANT1 SYK ELMO3 SGPP2 THRA ACTN4 ADGRL1 SLC7A8 TSR2 PCDHAC1 TINF2 SCMH1 GREM2 CADM4
ZNF219 HNRNPA0 GORASP1 GTF2F1 DCAF12L2 ERLIN2 KCNJ16 APH1A NFE2L1 CASR CNKSR1 RXRA FCF1P2 TMEM221 BSPRY RTN1 VANGL2 ATP6AP2 EPOP CENPS HOOK1 TMEM127 SLC17A5 USF2 TNIP1
F8A1 PVALB KIF13B VPS26B RAPGEF5 PRR12 RNF38 TRIM26 DGCR2 RSAD1 LRRC10B SCAF1 DNASE2 TRIM8 TGFB1 PHF1 ARTN PALLD ZBTB12 SCAMP5 RBM15B COBL HIP1R FBRS ITM2B

Transcription factor: ZBTB22 (zinc finger and BTB domain containing 22)
